Organism: Sus scrofa
Source: Gene Ontology annotations
Aspect: biological process
Evidence codes: IEA electronic annotation

Genes annotated directly (2):
- CHMP2A (charged multivesicular body protein 2A): involved in, IEA
- CHMP4A (charged multivesicular body protein 4A): involved in, IEA

Further genes annotated to more specific terms (29):
- CDC42 (cell division cycle 42)
- SNX33 (sorting nexin 33)
- VAMP7
- SNX9 (sorting nexin 9)
- AIF1 (allograft inflammatory factor 1)
- ALKBH4 (alkB homolog 4, lysine demethylase)
- SNX18 (sorting nexin 18)
- XKR4 (XK related 4)
- SH3BP1 (SH3 domain binding protein 1)
- RHOA (ras homolog family member A)
- FCGR1A (Fc gamma receptor Ia)
- BECN1 (beclin 1)
- ADGRB1 (adhesion G protein-coupled receptor B1)
- THBS1 (thrombospondin 1)
- CLCN2 (chloride voltage-gated channel 2)
- ARHGAP25 (Rho GTPase activating protein 25)
- MEGF10 (multiple EGF like domains 10)
- MYH9 (myosin heavy chain 9)
- XKR6 (XK related 6)
- MSR1 (macrophage scavenger receptor 1)
- AURKB (aurora kinase B)
- BIN2 (bridging integrator 2)
- XKR8 (XK related 8)
- PLK1 (polo like kinase 1)
- ARF1 (ADP ribosylation factor 1)
- SPIRE1 (spire type actin nucleation factor 1)
- XKR7 (XK related 7)
- SPIRE2 (spire type actin nucleation factor 2)
- HAVCR1 (hepatitis A virus cellular receptor 1)

GO term: membrane invagination
The infolding of a membrane.
Identifier: GO:0010324
Parent terms: is a membrane organization
Child terms with annotated genes: plasma membrane invagination (29)
